Organism: Homo sapiens
Source: miEAA, miRWalk GO mature

microRNAs (25):
hsa-let-7a-5p, hsa-miR-1-3p, hsa-miR-10b-5p, hsa-miR-125b-5p, hsa-miR-127-3p, hsa-miR-128-3p, hsa-miR-130b-3p, hsa-miR-151a-3p, hsa-miR-17-5p, hsa-miR-186-5p, hsa-miR-193b-3p, hsa-miR-19b-3p, hsa-miR-26b-5p, hsa-miR-27a-3p, hsa-miR-27b-3p, hsa-miR-28-5p, hsa-miR-30e-5p, hsa-miR-32-5p, hsa-miR-320b, hsa-miR-375-3p, hsa-miR-484, hsa-miR-502-5p, hsa-miR-590-3p, hsa-miR-615-3p, hsa-miR-7-5p

microRNA set: GO0016279 protein lysine n methyltransferase activity
